Transcription factor: FOSL1 (FOS like 1, AP-1 transcription factor subunit)
Species: Homo sapiens
Database: ChEA3 tissue library, endocrine glands
Content: genes co-expressed with the factor in samples of this tissue

Co-expressed genes (300):
ELFN2, MGAT5B, WNT7B, KRT81, NKX2-5, IRAK1, CNN2P1, LY6K, TCF19, PAX2, NYX, CNIH2, BTBD16, SKA3, WNT10B, SLC7A5, ZNF488, ZIC2, CTB-60B18.15, GBX2, LMNB2, PARP1P1, MYBL2, TUBA1C, MCM4,
B4GALNT1, KIF18B, HNF1B, FOXM1, ZWINT, COTL1, RP11-381E24.1, PKN3, KIFC1, RP11-1166P10.1, RHBDL3, CGB8, NOLC1, NCAPH, GALNT14, BCO1, RP11-564D11.3, ANKRD33B, MYH16, SHCBP1, WWTR1, RP11-101E3.5, MKI67, KRT85, TAS2R2,
FEN1, RRAS2, SLC17A3, TFAP2A, BNC1, TACC3, LFNG, CEP55, ACTL8, SAPCD2, SACK1D, CDCA8, DHFR, JPT2, RP11-815J4.7, RP11-805F19.4, LOXL2, TOR4A, CDCA5, FJX1, ALPK2, NCAPD2, PLEC, RP5-903E17.2, PKM,
NUP188, KIF11, TFDP1, TRNP1, RACGAP1, MTFR2, ANLN, UBASH3B, CALB2, ALX4, AC013444.1, NCEH1, MSANTD3, ARHGAP11A, MGLL, TPX2, S100A16, RGS20, RAD54B, KCNMA1, EPHA2, INCENP, ESPL1, SMC4, ARL4C,
PHF19, RP11-356M20.1, RRS1, GPR45, FANCI, MCM2, TUBB, UCK2, ERCC2, PTDSS1, S1PR5, TYMS, POP1, AC005077.14, POLR3G, DDX21, H2AX, APOBEC3B, RAVER1, AC125634.1, TM4SF19-DYNLT2B, NECTIN1, CCNA2, PAICS, RP11-671M22.4,
FLNA, SNX18P7, ARHGAP23, LBR, EHD1, LRRN4, LAMB3, GNRHR2P1, KRT87P, S100A2, ECT2, PLK2, UHRF1, METAP1, CDKN2A, CARM1, BOP1, CPNE7, CAD, RP11-697E2.6, KPNB1, SLC7A1, TM4SF18, NCAPG, HJURP,
NIBAN1, ENO1, GINS1, CDCA4, HS3ST3A1, DNMT1, TUBB4B, MCM6, ADAMTS3, CIMIP2C, AC006026.9, TIMELESS, RP4-576H24.4, PLK1, TMPO, NEK6, PHLDA2, PABPC1, CH17-296N19.1, TOMM40, ANXA2P3, CSE1L, TLL2, CATSPERQ, TNFRSF11A,
SLCO1B1, ADISSP, SLCO1B3, KIF4A, S100A3, SERTAD4, KHSRP, AC002310.13, CCT3, CHRAC1, EIF5A, IPO4, RP11-334A14.2, LYPD6, NPM1, TRIM28, PSMD2, CDC45, RPUSD1, BCL9L, SMTN, ABCA12, RP11-318K12.1, TGM2, POLD1,
CKS1BP7, WDR5, RP11-424C20.2, CES1P2, TMED10P1, HNRNPLP1, RAD54L, DHFRP1, ROPN1L, ATAD3A, RP13-644M16.1, ZNF703, GOLGA8UP, C12orf75, PTBP1, IKBIP, TEDC2, LRFN4, KIF23, ZNF296, RAD51AP1, UCN2, FIGN, TCOF1, RP11-125H8.1,
SLCO4A1, CDCA7, IL12A, VARS1, TAF5L, CYP2J2, ARSL, GGH, HGH1, EXT1, FOXD4L3, LMNB1, RP11-989E6.13, TOX2, OR1F2P, HKDC1, TOP2A, ZNF598, PCNA, RP11-49I11.3, CHAF1A, KIF14, HAVCR1, TPT1P5, SLC25A22,
C20orf141, PSRC1, CSPG5, SH2D5, OR1F1, AC243687.1, IGSF23, RRM2, KIF2C, CBX2, RIPK2, TSR1, EIF3B, RPS6KA4, URB2, MYC, SCRIB, SZRD1, HDGF, FIGNL1, RP11-573D15.1, UBTD1, FOXF2, IPO9, UGT2B7,
SRPK1, CIP2A, RP13-644M16.5, SLC1A5, PUF60, CDCA2, TUBB6, NXPH2, MRTO4, ERCC6L, TRPV4, AC004231.7, ASAP1, G6PD, AIDA, DSCC1, FAM81A, TTYH3, MMP17, MCM3, RPS2, SRM, PRR11, WNT5B, PLPP4
